# 397 min post first-cleavage Ce

Organism: Caenorhabditis elegans
Source: WormBase development annotations

The time period encompassing the 397th minute post first cleavage at 20 Centigrade with respect to Sulston's lineage tree.

Genes expressed at this stage: WBPaper00040986 (56):
alr-1, ama-1, attf-4, C25D7.10, C50F7.5, cdc-5L, ceh-16, ceh-21, ceh-41, ceh-43, ceh-6, cep-1, cnd-1, dhhc-10, die-1, dsl-1, egl-27, egl-5, elt-1, elt-6, eor-1, F21D5.9, fkh-4, gadr-1, ges-1,
glp-1, lin-26, lin-39, lsy-27, mab-5, madf-10, mnm-2, moe-3, myrf-2, nfyb-1, nhr-171, nhr-23, nhr-25, nhr-49, nhr-68, nhr-69, pal-1, pgp-3, pha-4, R144.3, rad-54.L2, rbm-26, saeg-2, sdz-28, sup-37,
swsn-7, tbx-8, tps-2, ttx-3, unc-130, zip-8

Identifier: WBls:0000508
Parent terms: is a occurrent; is a C. elegans life stage occurring during comma embryo; part of comma embryo Ce
